GO term: membrane repolarization during ventricular cardiac muscle cell action potential
Species: Homo sapiens
Database: Gene Ontology annotations
Description: The process in which ions are transported across a membrane such that the ventricular cardiomyocyte membrane potential changes in the direction from the positive membrane potential at the peak of the action potential towards the negative resting potential.
Identifier: GO:0098915
Parent terms: is a membrane repolarization during cardiac muscle cell action potential; is a ventricular cardiac muscle cell membrane repolarization; part of ventricular cardiac muscle cell action potential
Aspect: biological process
Evidence codes: IBA biological aspect of ancestor; IEA electronic annotation; IMP mutant phenotype; ISS sequence or structural similarity

Genes annotated directly (6):
- KCNH2 (potassium voltage-gated channel subfamily H member 2): involved in, IMP PMID:21536673
- KCNE1 (potassium voltage-gated channel subfamily E regulatory subunit 1): involved in, IMP PMID:9354802
- KCNE2 (potassium voltage-gated channel subfamily E regulatory subunit 2): involved in, IMP PMID:10219239
- KCNQ1 (potassium voltage-gated channel subfamily Q member 1): involved in, IMP PMID:8528244; IBA
- KCNJ8 (potassium inwardly rectifying channel subfamily J member 8): involved in, IMP PMID:20558321
- DLG1 (discs large MAGUK scaffold protein 1): involved in, IEA; ISS PMID:25447080

Genes annotated directly: involved in, IEA (7):
KCND3, KCNE3, KCNE4, KCNE5, KCNJ3, KCNJ5, SCN2B
